Set: PMC3250374-mv-v17-3583.nxml--PITX3 PITX3
Species: Homo sapiens
Database: Enrichr library Rummagene transcription factors
Study: PMC3250374
Set type: gene sets mined from supplementary tables of open-access papers
Resource: https://rummagene.com/

Genes (11):
CHMP4B, GDNF, BDNF, TH, NR4A2, SLC18A2, SOX2, FOXE3, SLC6A3, CHMP4BP1, MTA1
